Gene set: VHS
Species: Homo sapiens
Database: Enrichr library Pfam Domains 2019
Set type: genes whose proteins contain a domain or belong to a family
Resource: https://pfam.xfam.org/

Genes (9):
GGA1 GGA2 GGA3 HGS STAM STAM2 TOM1 TOM1L1 TOM1L2
